Organism: Homo sapiens
Source: Rat Genome Database disease ontology annotations
Evidence codes: IAGP association of genotype and phenotype

Genes annotated directly (1):
- TRPC3 (transient receptor potential cation channel subfamily C member 3): IAGP from ClinVar; IAGP from OMIM; IAGP from ClinVar PMID:25477146; 2 more

Disease: cerebellar ataxia type 41
An autosomal dominant cerebellar ataxia that has material basis in heterozygous mutation in the TRPC3 gene on chromosome 4q27.
Identifier: DOID:0111744
Synonyms: SCA41; spinocerebellar ataxia 41; SPINOCEREBELLAR ATAXIA TYPE 41; TRPC3-RELATED CONDITION
Parent terms: is a autosomal dominant cerebellar ataxia
